PMC6987220-41467 2020 14312 MOESM5 ESM.xlsx-P53 Spheres-1 Names TP53
Homo sapiens, Enrichr library Rummagene transcription factors

Study: PMC6987220
Set type: gene sets mined from supplementary tables of open-access papers
Resource: https://rummagene.com/

Genes (209):
ADSL, AIMP2, ALG3, AMD1, ANAPC13, ARID5B, ARMCX2, ATAD3A, ATAD3B, ATAD3C, ATF7IP2, ATP2B1, BAG6, BAZ1A, BCAS2, BRIX1, BRMS1, BYSL, CCDC86, CD164, CENPU, CHRNA3, CIAPIN1, CLSPN, COL1A2,
COMMD3, COMMD9, COPS3, COPS5, CORO1B, CPSF6, CPVL, CTPS1, DBN1, DDAH2, DDX39A, DDX56, DIMT1, DKC1, DLX1, DLX2, DNAJB11, DNAJC9, DPH2, DRG1, DUSP4, EBNA1BP2, EEF1E1, EIF2B3, EIF2S1,
ELP5, EWSR1, EXOSC5, EXOSC9, FABP3, FABP5, FABP5P3, FARSA, FEN1, FH, FKBP4, GALE, GATD3, GINS2, GLRX2, GLRX3, GMNN, GNAI3, GNL2, GPATCH4, GRWD1, GTPBP4, H1-0, HAUS1, HEBP2,
HMGA2, HMOX2, HNRNPH3, HOXA5, HOXB2, HOXB3, HOXB4, HOXB5, HOXB6, HPDL, ICMT, IFITM2, IFITM3, IGDCC3, IGF2BP1, INKA1, IPO5, ISYNA1, KLHDC3, LAMA4, LDHA, LHX8, LIMCH1, LIMD2, LIN28B,
LRRC59, LYPLA2, MAPK1IP1L, MAT2A, MCM2, MCM3, MCM5, MCM7, MED8, MEF2C, MEIS2, MEIS3, MEIS3P1, MEIS3P2, MFAP2, MGST1, MPDU1, MRPL1, MRPL15, MRPL40, MRPL45, MRPL47, MRPL48, MRPS18B, MRPS27,
MTHFD1, MTX1, MXRA8, NDUFA9, NEFH, NMRAL1, NOC2L, NQO1, NT5C3B, PCBP4, PCNA, PCOLCE, PGD, PIERCE1, PLEKHO1, PLIN2, PPAN, PPAN-P2RY11, PPIL1, PPP2CA, PPT1, PRMT5, PRPF19, PSAT1, PSMA5,
PSMC1, PSMC2, PSMC3, PSMC4, PSMD3, PSMD6, PUF60, RAC3, RARS1, RBM14, RBM14-RBM4, RFC2, RGS16, RPA2, RPF1, RPRM, RRP9, RSU1, RTCB, RUVBL1, RUVBL2, SAE1, SCAMP3, SCNM1, SDF2L1,
SEC13, SEPTIN6, SERPINF1, SF3A3, SF3B4, SLBP, SLC38A5, SNCG, SRSF1, SUGT1, SURF2, TAGLN2, TARS1, TCF4, TFB2M, TFG, TGFBI, TLNRD1, TMCO1, TMEM123, TMEM97, TSPAN6, TUBA1C, UBAP2L, UTP11,
UTP14A, UTP14C, VAT1, WARS1, WDR18, WDR46, WDR77, YARS1, ZNF22
